# GO0003918 dna topoisomerase atp hydrolyzing activity

Organism: Homo sapiens
Source: miEAA, miRWalk GO mature

microRNAs (11):
hsa-miR-1226-3p, hsa-miR-186-5p, hsa-miR-192-5p, hsa-miR-193b-3p, hsa-miR-21-5p, hsa-miR-215-5p, hsa-miR-24-3p, hsa-miR-26b-5p, hsa-miR-484, hsa-miR-7-5p, hsa-miR-708-5p
